Relations of Homo sapiens XRCC6 in curated interaction databases, through Pathway Commons (part 1 of 2)

XRCC6 interacts with ABCD4 (IntAct/BioGRID/HPRD) [PMID 16169070]; ABL1 (IntAct/BioGRID/HPRD) [PMID 9798959, 25852190]; ACADSB (BioGRID) [PMID 35831314]; ACAP3 (BioGRID) [PMID 30585729]; ACD (IntAct/BioGRID/HPRD) [PMID 16169070]; ACE2 (BioGRID) [PMID 34709727]; ACIN1 (BioGRID) [PMID 30585729]; ACO2 (BioGRID) [PMID 27684187]; ADAR (BioGRID) [PMID 30585729, 35831314]; ADARB1 (BioGRID) [PMID 32433965]; ADCY7 (IntAct/BioGRID) [PMID 21988832]; ADNP (BioGRID) [PMID 30585729]; AFF4 (BioGRID) [PMID 30585729]; AGO1 (IntAct) [PMID 17932509]; AGO2 (IntAct/BioGRID) [PMID 17932509]; AGR2 (BioGRID) [PMID 30575818]; AHCTF1 (BioGRID) [PMID 30585729]; AHCY (IntAct) [PMID 28877994]; AHSA1 (BioGRID) [PMID 22504172]; AIM2 (IntAct/BioGRID) [PMID 25665578]; AIMP2 (BioGRID) [PMID 35546148]; ALKBH5 (BioGRID) [PMID 30585729]; ALYREF (BioGRID) [PMID 30585729]; ANGPTL6 (BioGRID) [PMID 30585729]; ANKRD28 (IntAct/BioGRID) [PMID 26496610].
XRCC6 interacts with ANKRD55 (BioGRID) [PMID 31620119]; ANLN (BioGRID) [PMID 31586073]; ANP32E (IntAct/BioGRID) [PMID 24463511, 30585729]; ANXA1 (IntAct/BioGRID) [PMID 21900206, 30585729]; APEX1 (BioGRID/HPRD) [PMID 8621488, 30585729, 34079125]; APLF (IntAct/BioGRID) [PMID 17396150, 23178593, 26186194, 27067600, 28514442, 33961781]; AR (BioGRID/HPRD) [PMID 15640154, 35785414]; ARAP1 (IntAct/BioGRID/HPRD) [PMID 16169070]; ARHGAP24 (BioGRID) [PMID 36168627]; ARHGAP5 (BioGRID) [PMID 22939629]; ARID3B (BioGRID) [PMID 30585729]; ARMC5 (BioGRID) [PMID 35687106]; ARNT (BioGRID) [PMID 27684187]; ARRB2 (IntAct/BioGRID) [PMID 17620599]; ASXL1 (BioGRID) [PMID 32683582, 36180891]; ASXL2 (BioGRID) [PMID 36180891]; ASXL3 (BioGRID) [PMID 36180891]; ATF1 (BioGRID) [PMID 30585729]; ATF2 (BIND) [PMID 15546613]; ATG13 (BioGRID) [PMID 35271311]; ATG16L1 (BioGRID) [PMID 30196744]; ATP1A1 (BioGRID) [PMID 35681168]; ATP23 (BioGRID/HPRD) [PMID 10219089]; ATP6V1B2 (BioGRID) [PMID 22863883]; ATP6V1E1 (IntAct/BioGRID/HPRD) [PMID 16169070].
XRCC6 interacts with ATRX (BioGRID) [PMID 23329831, 30585729]; ATXN3 (BioGRID) [PMID 17885668, 30455355]; AURKB (BioGRID) [PMID 31586073]; BAG1 (BioGRID) [PMID 34428256]; BAG2 (IntAct/BioGRID) [PMID 26496610]; BANP (BioGRID) [PMID 25299772]; BAP1 (BioGRID) [PMID 35446349]; BARD1 (BIND/IntAct/BioGRID) [PMID 15782130, 22990118]; BASP1 (BioGRID) [PMID 30585729]; BAX (IntAct/BioGRID) [PMID 15205477, 18784078, 19118032, 19177010, 19247369, 21042904 and 1 more]; BAZ1A (BioGRID) [PMID 21172662]; BAZ1B (BioGRID) [PMID 30585729]; BAZ2A (BioGRID) [PMID 30585729]; BBX (BioGRID) [PMID 30585729]; BCLAF1 (BioGRID) [PMID 30585729]; BGLT3 (BioGRID) [PMID 32347575]; BIN1 (BioGRID/HPRD) [PMID 17671430]; BIRC3 (BioGRID) [PMID 30948266]; BIRC5 (BioGRID) [PMID 20394854, 21852011]; BLM (BioGRID) [PMID 30585729]; BMI1 (IntAct) [PMID 34316702]; BMS1 (BioGRID) [PMID 30585729]; BOD1L1 (BioGRID) [PMID 30585729]; BPTF (BioGRID) [PMID 30585729]; BRCA1 (BioGRID) [PMID 22990118, 26831064].
XRCC6 interacts with BRD4 (BioGRID) [PMID 30585729, 31239290, 32416067]; BRD7 (BioGRID) [PMID 30940648]; BRD8 (IntAct) [PMID 24463511]; BTF3 (BioGRID) [PMID 33644029]; BTG1 (IntAct/BioGRID) [PMID 21900206]; BTRC (BioGRID) [PMID 36199071]; C11orf58 (BioGRID) [PMID 30585729]; CAAP1 (BioGRID) [PMID 30585729]; CACTIN (BioGRID) [PMID 30585729]; CAND1 (IntAct/BioGRID) [PMID 21145461]; CAPN11 (IntAct/BioGRID) [PMID 21988832]; CAPZB (BioGRID) [PMID 35271311]; CAVIN4 (IntAct/BioGRID) [PMID 30021884]; CBL (BioGRID) [PMID 36470425]; CBX1 (IntAct/BioGRID/HPRD) [PMID 17158748, 21888893, 35271311]; CBX3 (IntAct/BioGRID) [PMID 21888893, 34079125]; CBX5 (BIND/BioGRID/HPRD) [PMID 11112778, 17158748]; CCDC57 (IntAct/BioGRID) [PMID 26496610]; CCDC8 (BioGRID) [PMID 24711643]; CCNA1 (BIND/BioGRID/HPRD) [PMID 15159402]; CCNB1 (BioGRID) [PMID 27402161]; CCNF (BioGRID) [PMID 33729478, 36114006]; CCNK (BioGRID) [PMID 30585729]; CCNT1 (BioGRID) [PMID 30585729]; CCT3 (BIND/IntAct/BioGRID/HPRD) [PMID 15383276].
XRCC6 interacts with CCT8 (BioGRID) [PMID 30585729]; CD40 (BioGRID/HPRD) [PMID 10514012]; CD81 (IntAct) [PMID 26212323]; CDC37 (BioGRID) [PMID 16611982]; CDC73 (BioGRID) [PMID 30585729]; CDCA5 (IntAct/BioGRID/HPRD) [PMID 16169070]; CDK1 (BioGRID) [PMID 27402161]; CDK11A (BioGRID) [PMID 30585729]; CDK11B (BioGRID) [PMID 30585729]; CDK12 (BioGRID) [PMID 30585729]; CDK2 (BioGRID) [PMID 15159402, 25852190, 27402161]; CDK5RAP1 (IntAct/BioGRID) [PMID 28514442, 33961781]; CDK7 (BioGRID) [PMID 36042349]; CDK9 (BioGRID) [PMID 26209609]; CEBPA (IntAct/BioGRID/HPRD) [PMID 16490787]; CENPA (IntAct/DIP/BioGRID) [PMID 20080577, 34079125]; CENPU (IntAct/BioGRID) [PMID 21900206]; CEP63 (IntAct) [PMID 35709258]; CFDP1 (BioGRID) [PMID 30585729]; CFLAR (BioGRID) [PMID 22322857]; CFTR (IntAct) [PMID 22038833, 29924966, 36012204]; CHAF1A (DIP/BioGRID) [PMID 20080577, 21209461]; CHAF1B (DIP) [PMID 20080577]; CHAMP1 (BioGRID) [PMID 30585729]; CHD1L (IntAct/DIP/BioGRID) [PMID 19661379, 19666485, 23926104, 28514442].
XRCC6 interacts with CHD3 (BioGRID) [PMID 28977666, 30585729]; CHD4 (BioGRID) [PMID 28977666]; CHD7 (BioGRID) [PMID 30585729]; CHD8 (BioGRID) [PMID 30585729]; CHEK1 (BioGRID/HPRD) [PMID 12756247]; CHEK2 (BioGRID) [PMID 15668230]; CHMP4B (BioGRID) [PMID 31586073]; CHMP4C (BioGRID) [PMID 31586073]; CIC (BioGRID) [PMID 29844126]; CIT (BioGRID) [PMID 31586073]; CLEC16A (BioGRID) [PMID 36538041]; CLIC1 (BioGRID) [PMID 35831314]; CLTC (BIND/IntAct/BioGRID/HPRD) [PMID 15383276]; CLU (BIND/BioGRID/HPRD) [PMID 10219089, 12551933, 19118032, 19177010, 21042904]; CMTM6 (IntAct/BioGRID) [PMID 21900206]; CMTR1 (BioGRID) [PMID 30320910]; CNTNAP1 (BioGRID) [PMID 30792309]; COIL (IntAct/BioGRID) [PMID 21070772, 30585729]; COPB1 (IntAct/BioGRID) [PMID 21988832]; COPS5 (IntAct/BioGRID) [PMID 21145461]; CORO1C (BioGRID) [PMID 30585729]; COX15 (IntAct/BioGRID) [PMID 29128334]; CPSF6 (BioGRID) [PMID 30585729]; CREBBP (BioGRID) [PMID 9488450, 15023334]; CRK (BioGRID) [PMID 30585729].
XRCC6 interacts with CRKL (BioGRID) [PMID 30585729]; CRY2 (BioGRID) [PMID 25756610]; CSDE1 (BioGRID) [PMID 22863883]; CSNK1A1 (IntAct/BioGRID) [PMID 26496610]; CSNK2A1 (IntAct/BioGRID) [PMID 20711232]; CTBP2 (BioGRID) [PMID 21988832]; CTNNA1 (BioGRID) [PMID 22863883]; CTNNB1 (BioGRID) [PMID 27684187, 35831314]; CTSL (BioGRID) [PMID 34709727]; CTTN (IntAct) [PMID 28877994]; CUL2 (BioGRID) [PMID 22863883]; CUL3 (BioGRID) [PMID 35563538]; CUL4A (BioGRID) [PMID 32235678]; CUL4B (BioGRID) [PMID 30585729]; CUL5 (IntAct/BioGRID) [PMID 21145461]; CUL7 (BioGRID) [PMID 24711643]; CYREN (BioGRID) [PMID 30017584]; DACH1 (BioGRID) [PMID 30585729]; DDB2 (BioGRID) [PMID 20368362]; DDRGK1 (BioGRID) [PMID 32807901]; DDX10 (BioGRID) [PMID 30585729]; DDX17 (DIP/BioGRID) [PMID 20080577, 30585729]; DDX21 (BioGRID/HPRD) [PMID 17158748, 30585729]; DDX39B (BioGRID) [PMID 30585729]; DDX3X (DIP/BioGRID) [PMID 20080577, 30585729].
XRCC6 interacts with DDX42 (BioGRID) [PMID 30585729]; DDX46 (BioGRID) [PMID 30585729]; DDX49 (BioGRID) [PMID 30585729]; DDX5 (DIP/BioGRID) [PMID 20080577, 30585729]; DDX50 (BioGRID) [PMID 30585729]; DEK (HPRD) [PMID 17158748]; DENND4A (BIND) [PMID 14980218]; DENND5A (BioGRID) [PMID 30585729]; DGCR8 (BioGRID) [PMID 34188037]; DHX16 (BioGRID) [PMID 30585729]; DHX38 (BioGRID) [PMID 30585729]; DHX8 (BioGRID) [PMID 30585729]; DHX9 (BioGRID) [PMID 15723802, 30585729, 35831314]; DIAPH1 (BioGRID) [PMID 35831314]; DIDO1 (BioGRID) [PMID 30585729]; DIMT1 (BioGRID) [PMID 27684187]; DISC1 (IntAct/BioGRID) [PMID 29961565]; DLAT (BioGRID) [PMID 31536960]; DLD (IntAct/BioGRID) [PMID 29128334]; DLST (IntAct/BioGRID) [PMID 29128334]; DLX2 (BioGRID) [PMID 11279128]; DMAP1 (IntAct) [PMID 24463511]; DNAJB1 (BioGRID) [PMID 30585729]; DNAJC9 (BioGRID) [PMID 33957083]; DNM1L (IntAct/BioGRID) [PMID 29128334].
XRCC6 interacts with DNM2 (IntAct/BioGRID) [PMID 26496610]; DNMT1 (BioGRID) [PMID 30585729]; DNTT (BioGRID/HPRD) [PMID 10570175]; DNTTIP2 (BioGRID) [PMID 30585729]; DPYSL3 (BioGRID) [PMID 22863883]; DSCR4 (IntAct) [PMID 35914814]; DSP (DIP) [PMID 20080577]; DTX2 (BioGRID) [PMID 32937373]; DUX4 (IntAct/BioGRID) [PMID 26816005]; DYNC1LI1 (BioGRID) [PMID 26344197]; DYRK1A (IntAct) [PMID 35914814]; DYSF (IntAct/BioGRID) [PMID 23414517]; E2F1 (BIND) [PMID 11799066, 11799067, 12808131]; E2F3 (IntAct) [PMID 22157815]; E2F4 (BIND) [PMID 11799066, 11799067, 15525513, 15782160]; ECT2 (BioGRID) [PMID 22990118, 31586073]; EED (BioGRID) [PMID 24457600]; EEF2 (BioGRID) [PMID 22939629]; EFNA1 (IntAct/BioGRID) [PMID 21900206]; EFTUD2 (BioGRID) [PMID 28515276]; EGFR (HPRD) [PMID 9430697]; EHF (BioGRID) [PMID 15075319]; EID1 (IntAct/BioGRID) [PMID 21900206]; EIF2S1 (BioGRID) [PMID 35831314]; EIF2S2 (BioGRID) [PMID 35831314].
XRCC6 interacts with EIF2S3 (BioGRID) [PMID 35831314]; EIF3H (BioGRID) [PMID 32269044]; EIF4A1 (DIP/BioGRID) [PMID 20080577, 30585729]; EIF4ENIF1 (BioGRID) [PMID 34133714]; ELF3 (BioGRID) [PMID 15075319]; ELOA (BioGRID) [PMID 30585729]; EMC4 (BioGRID) [PMID 27342126]; EMC9 (BioGRID) [PMID 35271311]; EMD (BioGRID) [PMID 23443559]; EMSY (BioGRID) [PMID 30585729]; EMX2 (BioGRID) [PMID 33961781]; ENO1 (BioGRID) [PMID 22658674]; EP300 (BioGRID) [PMID 15023334, 33742100]; EP400 (IntAct/BioGRID) [PMID 24463511, 30585729]; EPAS1 (BioGRID) [PMID 35031618]; EPC1 (IntAct) [PMID 24463511]; EPC2 (IntAct) [PMID 24463511]; EPHA1 (IntAct/BioGRID) [PMID 35384245]; EPS8 (BioGRID) [PMID 21988832]; ERG (IntAct/BioGRID) [PMID 21575865]; ESF1 (BioGRID) [PMID 30585729]; ESR1 (BIND/BioGRID) [PMID 16009131, 16794079, 33731348]; ETS1 (IntAct/BioGRID) [PMID 21575865, 29912634]; ETV1 (IntAct) [PMID 21575865]; EWSR1 (BioGRID) [PMID 30585729].
XRCC6 interacts with EXOSC10 (BioGRID) [PMID 30585729]; EXOSC9 (BioGRID) [PMID 30585729]; EZH2 (BioGRID) [PMID 36517590]; FAF1 (BioGRID) [PMID 28443643]; FANCD2 (BioGRID) [PMID 31180492]; FARSB (BioGRID) [PMID 22863883]; FBL (BioGRID) [PMID 34079125]; FBP1 (BioGRID) [PMID 32041737]; FCER2 (BioGRID) [PMID 9466316]; FCHSD1 (BioGRID) [PMID 19041431]; FEN1 (BioGRID) [PMID 30585729]; FGD5 (BioGRID) [PMID 33762435]; FGFR2 (IntAct/BioGRID) [PMID 35384245]; FHL1 (BioGRID) [PMID 30585729]; FLNA (DIP) [PMID 20080577]; FMNL1 (IntAct/BioGRID/HPRD) [PMID 16169070, 23182705]; FMO1 (IntAct) [PMID 16490787]; FMR1 (IntAct) [PMID 32525608]; FN1 (IntAct/BioGRID) [PMID 19738201]; FOXA1 (BIND) [PMID 16009131]; FOXL2 (BioGRID) [PMID 22544055]; FUBP1 (BioGRID) [PMID 30585729]; FURIN (BioGRID) [PMID 34709727]; FUS (BioGRID) [PMID 30585729]; FZR1 (BioGRID) [PMID 33306668].
XRCC6 interacts with GABARAP (IntAct) [PMID 20562859]; GABARAPL1 (IntAct) [PMID 20562859]; GABARAPL2 (IntAct) [PMID 20562859]; GAL3ST4 (BioGRID/HPRD) [PMID 16169070]; GANAB (BioGRID) [PMID 22863883]; GART (BioGRID) [PMID 22863883]; GATA4 (BioGRID) [PMID 35182466]; GATAD2A (BioGRID) [PMID 30585729]; GLYR1 (BioGRID) [PMID 30585729]; GNL2 (BioGRID) [PMID 30585729]; GOLPH3 (IntAct) [PMID 24485452]; GPATCH1 (BioGRID) [PMID 30585729]; GPATCH11 (BioGRID) [PMID 30585729]; GRB2 (IntAct) [PMID 12577067]; GSE1 (IntAct/BioGRID) [PMID 16169070]; GTF2A1 (BioGRID) [PMID 30585729]; GTF2E1 (BioGRID) [PMID 30585729]; GTF2E2 (BioGRID) [PMID 30585729]; GTF2F2 (BioGRID) [PMID 30585729]; GTF2I (BioGRID) [PMID 26344197, 30585729]; GTF3C4 (BioGRID) [PMID 30585729]; GZMA (BioGRID) [PMID 16440001]; GZMB (BioGRID) [PMID 8760815]; H1-1 (HPRD) [PMID 17158748]; H1-2 (HPRD) [PMID 17158748].
XRCC6 interacts with H2AC1 (DIP) [PMID 23396353]; H2AC11 (IntAct) [PMID 24463511]; H2AC13 (IntAct) [PMID 24463511]; H2AC15 (IntAct) [PMID 24463511]; H2AC16 (IntAct) [PMID 24463511]; H2AC17 (IntAct) [PMID 24463511]; H2AC18 (DIP) [PMID 19666485]; H2AC19 (DIP) [PMID 19666485]; H2AC25 (DIP) [PMID 19666485]; H2AC4 (BioGRID) [PMID 27248496, 33961781]; H2AC8 (BioGRID) [PMID 27248496, 33961781]; H2AX (IntAct/DIP/BioGRID/HPRD) [PMID 15613478, 17158748, 18406329, 19666485, 20224553, 23145133 and 3 more]; H2AZ1 (IntAct/DIP/BioGRID) [PMID 19666485, 24463511, 29985131, 35271311]; H2BC10 (IntAct/BioGRID/HPRD) [PMID 17158748, 24463511, 34079125]; H2BC12 (DIP) [PMID 19666485]; H2BC13 (DIP) [PMID 23396353]; H2BC21 (BioGRID) [PMID 35271311]; H2BC3 (DIP/BioGRID) [PMID 19666485, 27248496]; H2BC4 (IntAct/BioGRID/HPRD) [PMID 17158748, 24463511, 34079125]; H2BC6 (IntAct/BioGRID/HPRD) [PMID 17158748, 24463511, 34079125]; H2BC7 (IntAct/BioGRID/HPRD) [PMID 17158748, 24463511, 34079125]; H2BC8 (IntAct/BioGRID/HPRD) [PMID 17158748, 24463511, 34079125]; H3-3A (DIP/BioGRID/HPRD) [PMID 17158748, 19666485, 20504901, 36089195]; H3-3B (DIP/BioGRID/HPRD) [PMID 17158748, 19666485, 20504901, 36089195]; H3-4 (BIND) [PMID 15680324].
XRCC6 interacts with H3C1 (IntAct/DIP/BioGRID) [PMID 20080577, 20504901, 21187428, 24463511, 25281560, 26527279 and 4 more]; H3C10 (IntAct/DIP/BioGRID) [PMID 20080577, 20504901, 21187428, 24463511, 25281560, 26527279 and 4 more]; H3C11 (IntAct/DIP/BioGRID) [PMID 20080577, 20504901, 21187428, 24463511, 25281560, 26527279 and 4 more]; H3C12 (IntAct/DIP/BioGRID) [PMID 20080577, 20504901, 21187428, 24463511, 25281560, 26527279 and 4 more]; H3C2 (IntAct/DIP/BioGRID) [PMID 20080577, 20504901, 21187428, 24463511, 25281560, 26527279 and 4 more]; H3C3 (IntAct/DIP/BioGRID) [PMID 20080577, 20504901, 21187428, 24463511, 25281560, 26527279 and 4 more]; H3C4 (IntAct/DIP/BioGRID) [PMID 20080577, 20504901, 21187428, 24463511, 25281560, 26527279 and 4 more]; H3C6 (IntAct/DIP/BioGRID) [PMID 20080577, 20504901, 21187428, 24463511, 25281560, 26527279 and 4 more]; H3C7 (IntAct/DIP/BioGRID) [PMID 20080577, 20504901, 21187428, 24463511, 25281560, 26527279 and 4 more]; H3C8 (IntAct/DIP/BioGRID) [PMID 20080577, 20504901, 21187428, 24463511, 25281560, 26527279 and 4 more]; H4C1 (IntAct/BioGRID) [PMID 24463511, 27248496, 30804502]; H4C11 (IntAct/BioGRID) [PMID 24463511, 27248496, 30804502]; H4C12 (IntAct/BioGRID) [PMID 24463511, 27248496, 30804502]; H4C13 (IntAct/BioGRID) [PMID 24463511, 27248496, 30804502]; H4C14 (IntAct/BioGRID) [PMID 24463511, 27248496, 30804502]; H4C15 (IntAct/BioGRID) [PMID 24463511, 27248496, 30804502]; H4C16 (IntAct/BioGRID) [PMID 24463511, 27248496, 30804502]; H4C2 (IntAct/BioGRID) [PMID 24463511, 27248496, 30804502]; H4C3 (IntAct/BioGRID) [PMID 24463511, 27248496, 30804502]; H4C4 (IntAct/BioGRID) [PMID 24463511, 27248496, 30804502]; H4C5 (IntAct/BioGRID) [PMID 24463511, 27248496, 30804502]; H4C6 (IntAct/BioGRID) [PMID 24463511, 27248496, 30804502]; H4C8 (IntAct/BioGRID) [PMID 24463511, 27248496, 30804502]; H4C9 (IntAct/BioGRID) [PMID 24463511, 27248496, 30804502]; HACD3 (BioGRID) [PMID 31536960].
XRCC6 interacts with HAPSTR1 (BioGRID) [PMID 35776542]; HAT1 (DIP/BioGRID) [PMID 20080577, 30585729]; HCFC1 (BioGRID) [PMID 30585729]; HDAC1 (HPRD) [PMID 17158748]; HDAC5 (BioGRID) [PMID 21081666]; HDAC6 (BioGRID) [PMID 21847364, 25299772]; HDGF (IntAct/BioGRID) [PMID 21907836]; HDGFL2 (BioGRID) [PMID 30585729]; HDLBP (BioGRID/HPRD) [PMID 15723802, 35831314, 36244648]; HEATR6 (BIND) [PMID 16009131]; HELLS (BioGRID) [PMID 33288900]; HERPUD1 (IntAct/BioGRID) [PMID 21900206]; HEXIM1 (BioGRID) [PMID 29845934, 35831314]; HIF1A (BioGRID) [PMID 15272235, 35031618]; HJURP (DIP) [PMID 20080577]; HMBOX1 (IntAct) [PMID 23685356]; HMGA1 (IntAct/BioGRID) [PMID 18850631]; HMGA2 (BioGRID) [PMID 18850631, 33961781, 35831314, 36835656]; HMGN4 (BioGRID) [PMID 33961781]; HNF1B (BioGRID) [PMID 27684187]; HNF4A (BIND) [PMID 14988562]; HNRNPA1 (BioGRID) [PMID 22446626]; HNRNPD (BioGRID) [PMID 26318153]; HNRNPK (BioGRID) [PMID 26344197]; HNRNPU (DIP) [PMID 20080577].
XRCC6 interacts with HOXA3 (BioGRID) [PMID 30585729]; HOXB7 (IntAct/BioGRID/HPRD) [PMID 17308091]; HOXC4 (BioGRID/HPRD) [PMID 11279128, 12672812]; HOXD4 (BioGRID) [PMID 11279128]; HSD17B10 (IntAct/BioGRID) [PMID 29128334]; HSD17B4 (BioGRID) [PMID 31536960]; HSF1 (BioGRID/HPRD) [PMID 11162511]; HSPA1A (BioGRID) [PMID 32687490]; HSPA1B (BioGRID) [PMID 32687490]; HSPA5 (BioGRID) [PMID 22939629]; HSPA6 (HPRD) [PMID 17158748]; HSPA7 (BioGRID) [PMID 32687490]; HSPA8 (BioGRID) [PMID 32687490]; HTT (BIND/IntAct/BioGRID/HPRD) [PMID 15383276, 32814053]; HULC (BioGRID) [PMID 32572027]; HYOU1 (BioGRID) [PMID 22863883]; ICAM1 (BioGRID) [PMID 23463506]; IFI16 (IntAct/BioGRID) [PMID 25665578, 30585729, 31665637]; IFIT5 (BioGRID) [PMID 30585729]; IGF2BP3 (BioGRID) [PMID 35031058]; IGSF8 (BioGRID) [PMID 23463506]; IK (BioGRID) [PMID 30585729]; IKBKG (BioGRID) [PMID 31932854]; IKZF1 (BioGRID) [PMID 35583604]; IKZF3 (BioGRID) [PMID 35583604].
XRCC6 interacts with ILF2 (BioGRID) [PMID 17389650, 35831314]; ILF3 (BioGRID) [PMID 21969602, 30585729, 31536960, 35831314]; ILVBL (IntAct/BioGRID/HPRD) [PMID 16169070]; IMPDH1 (BioGRID) [PMID 22863883]; INTS13 (IntAct/BioGRID) [PMID 30021884]; IPO9 (IntAct) [PMID 24463511]; IRF2 (IntAct/BioGRID) [PMID 30833792]; ISG15 (BioGRID) [PMID 16009940]; ITFG1 (BioGRID) [PMID 25437307]; ITGA4 (BioGRID) [PMID 22623428]; JMJD1C (BioGRID) [PMID 30585729]; JPT2 (IntAct/BioGRID/HPRD) [PMID 16169070, 30585729]; JUN (BIND/IntAct/BioGRID) [PMID 15546613, 25609649, 30585729]; JUP (BioGRID) [PMID 22863883, 27684187, 35831314]; KAT2A (BIND/BioGRID/HPRD) [PMID 9488450, 9488451]; KAT2B (BioGRID/HPRD) [PMID 15023334, 19303849]; KAT6A (BioGRID) [PMID 36180891]; KCND3 (BioGRID) [PMID 17725712]; KCTD9 (BioGRID) [PMID 36055981]; KHSRP (BioGRID) [PMID 30585729]; KIAA0408 (IntAct/BioGRID) [PMID 21900206]; KIF14 (BioGRID) [PMID 31586073]; KIF20A (BioGRID) [PMID 31586073]; KIF23 (BioGRID) [PMID 22939629, 31586073]; KIF4A (BioGRID) [PMID 30585729].
XRCC6 interacts with KRAS (BioGRID) [PMID 27684187]; KRI1 (BioGRID) [PMID 30585729]; L1TD1 (IntAct) [PMID 25702638]; LANCL1 (BioGRID) [PMID 35831314]; LARP7 (BioGRID) [PMID 29845934]; LBR (BioGRID) [PMID 30585729]; LIG3 (IntAct/BioGRID) [PMID 12897160, 28514442, 30585729, 33961781]; LIG4 (IntAct/BioGRID/HPRD) [PMID 10757784, 15520013, 22990118, 26496610, 35831314]; LILRA3 (HPRD) [PMID 17158748]; LIN28A (IntAct) [PMID 34816099]; LMNA (BioGRID) [PMID 22412018, 34079125]; LMO7 (DIP) [PMID 20080577]; LOXL2 (BioGRID) [PMID 31409639]; LRPPRC (BioGRID) [PMID 31536960]; LRRC31 (BioGRID) [PMID 33005030]; LRRC59 (BioGRID) [PMID 30585729]; LRRK2 (IntAct) [PMID 31046837]; LRWD1 (BioGRID) [PMID 31160578]; MACROD1 (BioGRID) [PMID 25735744]; MACROH2A1 (IntAct/BioGRID/HPRD) [PMID 17158748, 28514442, 33961781]; MAP1LC3B (IntAct) [PMID 20562859]; MAP2K5 (IntAct/BioGRID) [PMID 21988832]; MAP4 (BioGRID) [PMID 30585729]; MAP4K2 (IntAct/BioGRID) [PMID 21900206]; MAPK13 (IntAct) [PMID 19135240].
XRCC6 interacts with MAPK8 (HPRD) [PMID 11749722]; MAPT (IntAct) [PMID 35063084]; MARCKS (BioGRID) [PMID 30942445]; MAST3 (IntAct/BioGRID) [PMID 25852190]; MATR3 (BioGRID) [PMID 30585729, 35831314]; MAX (BIND/BioGRID) [PMID 12808131, 35831314]; MBD5 (BioGRID) [PMID 36180891]; MBD6 (BioGRID) [PMID 36180891]; MCM2 (BioGRID) [PMID 25963833]; MDC1 (BioGRID) [PMID 30585729, 35831314]; MDM2 (BioGRID) [PMID 18784078, 19247369, 24147044]; MECOM (BioGRID) [PMID 23858473]; MECP2 (BioGRID) [PMID 30585729]; MED1 (BioGRID) [PMID 30585729]; MED23 (BioGRID) [PMID 35831314]; MEPCE (BioGRID) [PMID 29845934]; METTL14 (IntAct/BioGRID) [PMID 29507755]; METTL3 (IntAct/BioGRID) [PMID 29507755]; MFAP1 (BioGRID) [PMID 30585729]; MGA (BioGRID) [PMID 30585729]; MGMT (BioGRID) [PMID 16226712]; MKI67 (BioGRID) [PMID 30585729]; MNX1 (BioGRID) [PMID 30585729]; MOB3C (BioGRID) [PMID 37536630]; MOV10 (BioGRID) [PMID 22658674].
XRCC6 interacts with MRE11 (BioGRID/HPRD) [PMID 10508516, 26344197, 30585729, 35831314]; MRTFB (BioGRID) [PMID 30585729]; MSH2 (BioGRID) [PMID 21075794, 22863883]; MSH6 (BioGRID) [PMID 21075794, 22863883, 30585729]; MSX2 (BioGRID/HPRD) [PMID 12145306, 12145307]; MTA2 (BioGRID) [PMID 35831314]; MTDH (BioGRID) [PMID 30585729]; MYBBP1A (BioGRID) [PMID 30585729]; MYC (BIND/IntAct/BioGRID) [PMID 12808131, 17314511, 29467282, 30415952, 35013218, 36424410]; MYCN (BioGRID) [PMID 35013218]; MYH10 (BioGRID) [PMID 30585729]; MYH9 (BioGRID) [PMID 30585729]; NAA15 (BioGRID) [PMID 12145306, 35831314]; NAA40 (BioGRID) [PMID 33916271]; NAE1 (BioGRID) [PMID 26344197]; NAP1L1 (IntAct) [PMID 24463511]; NAPA (IntAct) [PMID 28877994]; NAPG (IntAct) [PMID 28877994]; NARS1 (BioGRID) [PMID 22863883]; NASP (DIP/BioGRID) [PMID 20080577, 30585729]; NAT10 (BioGRID) [PMID 30585729]; NBN (BioGRID) [PMID 35831314]; NCBP2 (IntAct) [PMID 32960270]; NCF4 (BioGRID/HPRD) [PMID 9914162]; NCL (BioGRID) [PMID 23145133, 30585729].